cytoplasmic side of endoplasmic reticulum membrane
Homo sapiens, miEAA, miRPathDB GO Cellular component mature

microRNAs (2):
hsa-miR-425-5p, hsa-miR-652-3p
